Compound: [3H]AZIETOMIDATE
Species: Homo sapiens
Database: DGIdb

Targets (16):
- GABRA1 (gamma-aminobutyric acid type A receptor subunit alpha1): DTC
- GABRA2 (gamma-aminobutyric acid type A receptor subunit alpha2): DTC
- GABRA3 (gamma-aminobutyric acid type A receptor subunit alpha3): DTC
- GABRA4 (gamma-aminobutyric acid type A receptor subunit alpha4): DTC
- GABRA5 (gamma-aminobutyric acid type A receptor subunit alpha5): DTC
- GABRA6 (gamma-aminobutyric acid type A receptor subunit alpha6): DTC
- GABRB1 (gamma-aminobutyric acid type A receptor subunit beta1): DTC
- GABRB2 (gamma-aminobutyric acid type A receptor subunit beta2): DTC
- GABRB3 (gamma-aminobutyric acid type A receptor subunit beta3): DTC
- GABRD (gamma-aminobutyric acid type A receptor subunit delta): DTC
- GABRE (gamma-aminobutyric acid type A receptor subunit epsilon): DTC
- GABRG1 (gamma-aminobutyric acid type A receptor subunit gamma1): DTC
- GABRG2 (gamma-aminobutyric acid type A receptor subunit gamma2): DTC
- GABRG3 (gamma-aminobutyric acid type A receptor subunit gamma3): DTC
- GABRP (gamma-aminobutyric acid type A receptor subunit pi): DTC
- GABRQ (gamma-aminobutyric acid type A receptor subunit theta): DTC
